# GO0042989 sequestering of actin monomers

Organism: Mus musculus
Source: miEAA, miRWalk GO mature

microRNAs (1):
- mmu-miR-1a-3p
